catechol oxidase activity
Drosophila melanogaster, Gene Ontology annotations

Catalysis of the reaction: 2 catechol + O2 = 2 1,2-benzoquinone + 2 H2O. This reaction catalyzes exclusively the oxidation of catechols (i.e., o-diphenols) to the corresponding o-quinones.

Identifier: GO:0004097
Synonyms: catecholase; diphenol oxidase activity; o-diphenol oxidoreductase; o-diphenolase activity
Parent terms: is a monooxygenase activity; is a oxidoreductase activity, acting on diphenols and related substances as donors, oxygen as acceptor
Aspect: molecular function
Evidence codes: IDA direct assay; IEA electronic annotation; ISS sequence or structural similarity

Genes annotated directly (4):
- PPO1 (Prophenoloxidase 1): enables, IDA PMID:10544801; IDA PMID:22120533; IDA PMID:24657220; IEA
- PPO2 (Prophenoloxidase 2): enables, IDA PMID:22120533; IEA
- PPO3 (Prophenoloxidase 3): enables, IDA PMID:22120533; IEA
- stw (straw): enables, IEA; ISS
